# EBF4 (EBF transcription factor 4)

Organism: Homo sapiens
Source: ChEA3 tissue library, urinary
Content: genes co-expressed with the factor in samples of this tissue

Co-expressed genes (300):
PCED1A, GIGYF1, HEXD, PTOV1, CRTC1, MIB2, DMPK, SHC2, ANO8, TSPOAP1, SPPL2B, AKAP8L, B4GALNT4, PACS2, RHPN1, ULK1, ARHGAP33, GABBR1, TSC2, SIX5, ADAMTS13, MATCAP1, ABCA2, NLGN2, FGF17,
SIN3B, CLASRP, SAMD11, SSBP4, SCNN1D, LRCH4, HOXD9, C20orf96, FBN3, EVL, ADGRL1, ATG4B, SYNGAP1, TBKBP1, ZSCAN18, GPR173, WASH2P, SMARCD3, KNDC1, BRSK1, COL9A2, CROCC, LENG8, YJU2B, CDH24,
PPP1R12C, SNRNP70, RTL5, PRRT2, AGER, FAM193B, LRRC4B, UBALD1, CCDC154, PAX2, ACAP3, CDK10, PRSS50, TMEM259, SEMA6C, RFX1, GTF2IRD1, SCX, MAP2K7, ZNF517, PLEKHG2, DNM1, UNK, INPPL1, MEIS3,
BAHCC1, CACNA1H, ATN1, PCBP4, IFT140, ROR2, MMP23B, SLC22A17, DTX3, HOXC5, AC009336.19, HOXC6, MAMDC4, GRIK5, PLA2G4B, UCKL1, NFATC4, COL11A2, ADAMTS10, LTBP4, NCKAP5L, HOXB5, SGSM3, SPSB3, REC8,
MYO15B, C2CD4C, HOXD10, ATXN7L2, CNTFR, JUND, BRAT1, SOBP, NPIPA1, PLPPR3, PABPN1, MAPK8IP3, PTMS, LPAR2, FIZ1, USP20, SRF, PIANP, SHISA8, GGA1, CEP164, NAB2, PPP2R3B, DLG4, MAGED4B,
TAF1C, FBRSL1, HOXC4, ZSCAN1, UNCX, CHKB, ZNF467, NR2F1, ATAT1, WASH3P, PLCG1, IZUMO4, FGD1, TRPM5, RHOT2, EGFL8, APBB3, AC138969.4, HOXA5, ANKRD11, PNKP, FAM171A2, DENND6B, WDR6, TTC28,
HOXD4, KCNN1, TMEM94, CIC, PCDHGC3, PHF1, PKD1, ZNF316, PRR36, TNFRSF25, ISYNA1, SEMA4C, WHRN, CCNL2, B4GALNT3, SH2B1, MLLT1, HOXD11, MTA1, ZNF516, EXD3, CAPN10, ECEL1, GNB3, PI4KAP2,
AKAP17A, YJEFN3, LCAT, INTS15, CDK11A, CYTH2, PCSK4, KCNH2, ZNF579, WDR86, BOC, SOX12, MZF1, SLIT1, RP11-1212A22.4, SMO, NISCH, FHIP2B, EFS, BICRA, MDK, PILRB, UNC5B, IP6K2, TCEA2,
SRRT, CBX8, BTBD2, SHD, GPSM1, CDK5RAP3, USP42, ERF, BGLAP, ZNF692, CENPT, TYK2, IL11RA, TMEM240, MEF2B, ZFPM1, SGSM2, PRKRIP1, ZNF362, HIP1R, AUTS2, COL2A1, DISP3, MAN2C1, HOXC8,
RP11-231C14.4, CACNB3, WASH7P, FO538757.1, IQCN, RNF44, HOXB6, BRF1, CEP131, ADM5, MUS81, RARA, CDH20, DCAF15, DMWD, CACNB1, SIX2, SSBP3, LTBP3, NXF1, ZBTB46, C1orf159, PKDCC, LAG3, COL26A1,
SCARF2, DOT1L, COL13A1, H1-10, GDI1, RING1, ASXL1, KMT5C, AC093838.4, ACIN1, MED25, CCDC74B, RFNG, TJAP1, HOXA3, CBARP, RP11-213G2.5, EYA1, ARHGAP39, BCL7A, KLHL22, CASP9, DYRK1B, THOC6, SMARCA4,
HOXC10, OBSL1, AHDC1, CNTROB, H2BW2, TMEM8B, MXD3, MEX3A, GDNF, ITGA8, ZNF76, ZNF423, ST8SIA2, RRP7BP, DXO, MSI1, STK36, FAM156B, PLA2G6, NNAT, HOXC9, GRAMD1A, ZBTB17, INAFM1, ST6GALNAC4P1
